Organism: Mus musculus
Source: Enrichr library MGI Mammalian Phenotype 2017
Set type: genes associated with a phenotype

Genes (29):
Lrrk1, Nxn, Tgfa, Edaradd, Grip1, Rxra, Mitf, Plau, Map3k1, Cdo1, Frem2, Tuft1, Dsg1a, Sfn, Smurf2, Rarg, Rock1, Pdcd2, Sox11, Ntrk2, Barx2, Prickle1, Eda, Hr, Ppp1r13l,
Nipbl, Chuk, Egfr, Acvr2a

Set: MP:0001340 abnormal eyelid morphology
